Organism: Saccharomyces cerevisiae S288C
Source: Gene Ontology annotations
Aspect: molecular function
Evidence codes: IBA biological aspect of ancestor; IDA direct assay; IEA electronic annotation; IMP mutant phenotype; IPI physical interaction

Genes annotated directly (4):
- GIP1: enables, IMP PMID:9584086
- GIP3: enables, IDA PMID:11841235
- GIP4: enables, IDA PMID:16537909; IEA
- SCD5 (Scd5p): enables, IDA (has input GLC7) PMID:12356757; IPI with GLC7 (has input GLC7) PMID:8754819

Genes annotated directly: enables, IBA (6):
- GAC1
- YPI1 (type 1 protein phosphatase-activating protein YPI1)
- GIP2 (Gip2p)
- PIG1
- PIG2
- CSS1 (Css1p)

GO term: protein phosphatase 1 binding
Binding to a protein phosphatase 1.
Identifier: GO:0008157
Parent terms: is a protein phosphatase binding
